GO term: 3-demethylubiquinol 3-O-methyltransferase activity
Species: Caenorhabditis elegans
Database: Gene Ontology annotations
Description: Catalysis of the reaction: a 3-demethylubiquinol + S-adenosyl-L-methionine = a ubiquinol + S-adenosyl-L-homocysteine + H+.
Identifier: GO:0061542
Synonyms: 3-demethylubiquinol-n 3-O-methyltransferase activity
Parent terms: is a O-methyltransferase activity; is a S-adenosylmethionine-dependent methyltransferase activity
Aspect: molecular function
Evidence codes: IEA electronic annotation

Genes annotated directly (1):
- coq-3 (Ubiquinone biosynthesis O-methyltransferase, mitochondrial): enables, IEA
